Organism: Gallus gallus
Source: Gene Ontology annotations
Aspect: biological process
Evidence codes: IEA electronic annotation; ISS sequence or structural similarity

Genes annotated directly (1):
- SCT (secretin): involved in, ISS

Genes annotated directly: involved in, IEA (4):
- ADIPOR1 (adiponectin receptor 1)
- ANGPTL3 (angiopoietin like 3)
- ABHD4 (abhydrolase domain containing 4)
- APOA5 (apolipoprotein A5)

Further genes annotated to more specific terms (9):
- DAGLB (diacylglycerol lipase beta)
- PNPLA3 (patatin like phospholipase domain containing 3)
- ENPP7 (ectonucleotide pyrophosphatase/phosphodiesterase 7)
- LOC107051846 (uncharacterized LOC107051846)
- TWIST1 (twist family bHLH transcription factor 1)
- APOA4 (apolipoprotein A4)
- LOC101750560 (uncharacterized LOC101750560)
- A0A8V0YJ50
- ABCD2 (ATP binding cassette subfamily D member 2)

GO term: positive regulation of lipid catabolic process
Any process that activates or increases the frequency, rate or extent of the chemical reactions and pathways resulting in the breakdown of lipids.
Identifier: GO:0050996
Synonyms: positive regulation of lipid breakdown; positive regulation of lipid catabolism; positive regulation of lipid degradation; up regulation of lipid catabolic process; up-regulation of lipid catabolic process; upregulation of lipid catabolic process
Parent terms: is a positive regulation of catabolic process; is a positive regulation of lipid metabolic process; is a regulation of lipid catabolic process
Regulates: positively regulates lipid catabolic process
Child terms with annotated genes: positive regulation of triglyceride catabolic process (5); positive regulation of fatty acid beta-oxidation (5); positive regulation of phospholipid catabolic process (1)
